Structure: lobula columnar neuron LC14
Species: Drosophila melanogaster
Database: Alliance of Genome Resources curated wild-type expression
Description: Lobula columnar neuron with its soma located dorsally in the cell body rind region between the optic lobe and the central brain (Hassan et al., 2000; Otsuna and Ito, 2006). It expresses the transcription factor ato (Hassan et al., 2000; Ozel et al., 2021). It projects from the ipsilateral lobula, along the great commissure and contacts the surface of the contralateral lobula, but does not penetrate into any of its layers (Otsuna and Ito, 2006). Ipsilaterally, all of these neurons form dense, dendrite-like branches that remain in the lobula, but different subtypes have axonal projections reaching only the contralateral lobula or extending to the medulla (Srahna et al., 2006; Langen et al., 2013; Wu et al., 2016). There are approximately 22-68 of these cells per hemisphere and the level of asymmetry between the populations of these neurons in each hemisphere can influence walking behavior (Linneweber et al., 2020).
Identifier: FBbt:00100486
Synonyms: adult DCN; adult dorsal cluster neuron; DC neuron; LC14; Lcn14
Parent terms: is a lobula columnar neuron; is a great commissural interneuron; is a secondary neuron

Genes expressed here (4):
- acj6 (abnormal chemosensory jump 6): (third instar larval stage, immunohistochemistry) PMID:23471010
- ato (atonal): (pharate adult stage P8, in situ reporter) PMID:23471010; (adult stage, in situ reporter); 7 more
- side (sidestep): (embryonic stage 13, immunohistochemistry) PMID:19369411
- stan (starry night): (embryonic stage 14, immunohistochemistry) PMID:19146847; (embryonic stage 15, immunohistochemistry) PMID:19146847; 1 more
